Hand monodactyly
Homo sapiens, Human Phenotype Ontology gene annotations

Identifier: HP:0004058
Parent terms: is a Finger aplasia

Genes with this phenotype in their diseases (11):
- BHLHA9 (basic helix-loop-helix family member a9): Gollop-Wolfgang complex (ORPHA:1986, very frequent)
- BTRC (beta-transducin repeat containing E3 ubiquitin protein ligase): Isolated split hand-split foot malformation (ORPHA:2440, frequent)
- CHD7 (chromodomain helicase DNA binding protein 7): CHARGE syndrome (OMIM:214800, 1/3)
- DLX5 (distal-less homeobox 5): Isolated split hand-split foot malformation (ORPHA:2440, frequent)
- DLX6 (distal-less homeobox 6): Isolated split hand-split foot malformation (ORPHA:2440, frequent)
- EPS15L1 (epidermal growth factor receptor pathway substrate 15 like 1): Isolated split hand-split foot malformation (ORPHA:2440, frequent)
- FBXW4 (F-box and WD repeat domain containing 4): Isolated split hand-split foot malformation (ORPHA:2440, frequent)
- SEM1 (SEM1 26S proteasome subunit): Isolated split hand-split foot malformation (ORPHA:2440, frequent)
- TBX5 (T-box transcription factor 5): Holt-Oram syndrome (OMIM:142900, 1/1)
- TP63 (tumor protein p63): Isolated split hand-split foot malformation (ORPHA:2440, frequent)
- WNT10B (Wnt family member 10B): Isolated split hand-split foot malformation (ORPHA:2440, frequent)
